# fucokinase activity

Organism: Xenopus laevis
Source: Gene Ontology annotations
Aspect: molecular function
Evidence codes: IEA electronic annotation

Catalysis of the reaction: L-fucose + ATP = beta-L-fucose 1-phosphate + ADP + 2 H+.

Genes annotated directly (1):
- fcsk.L (fucose kinase L homeolog): enables, IEA

Identifier: GO:0050201
Parent terms: is a kinase activity; is a phosphotransferase activity, alcohol group as acceptor
